Organism: Danio rerio
Source: ZFIN single-gene phenotypes, by affected structure or process
Aspect: zebrafish anatomy

Genes whose perturbation gives this phenotype (12):
- plxna1a (plexin A1a): (mislocalised) TL + MO1-plxna1a ZDB-PUB-210407-56
- lama1 (laminin subunit alpha 1): (cell decreased length) lama1<uw1/uw1> ZDB-PUB-160625-6; (flattened) lama1<uw1/uw1> ZDB-PUB-160625-6
- aph1b (aph-1B gamma-secretase subunit): (molecular quality) WT + MO1-aph1b ZDB-PUB-060210-19
- banp (BTG3 associated nuclear protein): (regulation of cell division decreased process quality) banp<rw337/rw337> ZDB-PUB-220810-2
- cdh2 (cadherin 2, type 1, N-cadherin (neuronal)): (adherens junction detached from presumptive retinal pigmented epithelium) cdh2<rw707/rw707> ZDB-PUB-100408-18
- rnf152 (ring finger protein 152): (increased amount) WT + MO1-rnf152 ZDB-PUB-171226-2; (decreased amount) WT + MO1-rnf152 ZDB-PUB-171226-2
- cetn4 (centrin 4): (decreased thickness) WT + MO2-cetn4 ZDB-PUB-090928-4; (decreased thickness) WT + MO1-cetn4 ZDB-PUB-090928-4; (microtubule cytoskeleton disorganized) WT + MO1-cetn4 ZDB-PUB-090928-4; 1 more
- stra6 (signaling receptor and transporter of retinol STRA6): (decreased size) AB/TL + MO2-stra6 ZDB-PUB-080309-28
- ptch2 (patched 2): (decreased size) ptch2<tc294z/tc294z> ZDB-PUB-080519-2
- sema6ca (sema domain, transmembrane domain (TM), and cytoplasmic domain, (semaphorin) 6Ca): (mislocalised) sema6ca<ca302/ca302> (TL) ZDB-PUB-210407-56; (neuroepithelial cell disoriented) sema6ca<ca302/ca302>; zf460Tg ZDB-PUB-210407-56; (mislocalised) sema6ca<ca302/ca302>; mw68Tg ZDB-PUB-210407-56; 1 more
- psenen (presenilin enhancer, gamma-secretase subunit): (molecular quality) WT + MO1-psenen ZDB-PUB-060210-19
- psen1 (presenilin 1): (molecular quality) WT + MO1-psen1 ZDB-PUB-060210-19

Phenotype: presumptive neural retina
Portion of tissue that is the inner layer of the optic cup and will become the neural retina.
Identifier: ZFA:0001071
Synonyms: inner layer optic cup; presumptive retinas
Parent terms: is a anatomical entity; is a portion of tissue; part of optic cup
